Organism: Danio rerio
Source: ZFIN single-gene phenotypes, by affected structure or process
Aspect: biological process

Genes whose perturbation gives this phenotype (1):
- kcnh6a (potassium voltage-gated channel subfamily H member 6a): (process quality) nkhspGFF3AEt + MO1-kcnh6a ZDB-PUB-180727-7; (decreased process quality) WT + MO1-kcnh6a ZDB-PUB-130124-3

Phenotype: membrane repolarization during cardiac muscle cell action potential
The process in which ions are transported across a membrane such that the cardiac muscle cell plasma membrane potential changes in the direction from the positive membrane potential at the peak of the action potential towards the negative resting potential.
Identifier: GO:0086013
Parent terms: is a membrane repolarization during action potential; is a cardiac muscle cell membrane repolarization; part of cardiac muscle cell action potential
Child terms with annotated genes: membrane repolarization during AV node cell action potential (1); membrane repolarization during ventricular cardiac muscle cell action potential (1)
